Organism: Homo sapiens
Source: miEAA, miRWalk GO mature

microRNAs (66):
hsa-let-7a-5p, hsa-let-7b, hsa-let-7b-5p, hsa-let-7c, hsa-let-7c-5p, hsa-let-7d-5p, hsa-let-7e, hsa-let-7e-5p, hsa-let-7f-5p, hsa-let-7g, hsa-let-7g-5p, hsa-miR-106b-3p, hsa-miR-107, hsa-miR-124-3p, hsa-miR-125b-5p, hsa-miR-128-3p, hsa-miR-130a-3p, hsa-miR-130b-3p, hsa-miR-138-5p, hsa-miR-146a-5p, hsa-miR-148b-3p, hsa-miR-155-5p, hsa-miR-17-5p, hsa-miR-181a-5p, hsa-miR-182-5p,
hsa-miR-185-5p, hsa-miR-186-5p, hsa-miR-18a-5p, hsa-miR-192-5p, hsa-miR-193b-3p, hsa-miR-196b-5p, hsa-miR-199a-5p, hsa-miR-199b-5p, hsa-miR-19a-3p, hsa-miR-19b-3p, hsa-miR-200a-3p, hsa-miR-204-5p, hsa-miR-20a-5p, hsa-miR-20b-5p, hsa-miR-215-5p, hsa-miR-224-5p, hsa-miR-24-3p, hsa-miR-26a-5p, hsa-miR-301a-3p, hsa-miR-30b-5p, hsa-miR-324-5p, hsa-miR-335-5p, hsa-miR-33a-5p, hsa-miR-340-5p, hsa-miR-34a-5p,
hsa-miR-34b-3p, hsa-miR-34c-5p, hsa-miR-370-3p, hsa-miR-375-3p, hsa-miR-424-5p, hsa-miR-454-3p, hsa-miR-483-3p, hsa-miR-484, hsa-miR-519c-3p, hsa-miR-532-3p, hsa-miR-652-3p, hsa-miR-760, hsa-miR-92a-3p, hsa-miR-93-3p, hsa-miR-93-5p, hsa-miR-98-5p

microRNA set: GO0000988 protein binding transcription factor activity
